# Cranioectodermal dysplasia 5

Organism: Rattus norvegicus
Source: Rat Genome Database disease ontology annotations
Evidence codes: ISO sequence orthology

A rare autosomal recessive ciliopathy characterized by dysmorphic features including sagittal craniosynostosis, dolichocephaly, frontal bossing, growth retardation, rhizomelic shortening of the upper and lower limbs, narrow thorax, and protuberant abdomen. Caused by homozygous or compound heterozygous mutation in the IFT140 gene on chromosome 16p13.

Genes annotated directly (1):
- Ift140 (intraflagellar transport 140): ISO from OMIM; ISO from ClinVar PMID:25741868

Identifier: DOID:9009335
Synonyms: CED5
Parent terms: is a cranioectodermal dysplasia
